Curated Gene Ontology annotations of one organism
Evidence codes: IPI physical interaction

protein binding (molecular function, GO:0005515)
- Q4U3C0 (Nonstructural protein): enables, IPI with UniProtKB:O01953 PMID:23216561; enables, IPI with UniProtKB:Q1HQ70 PMID:23216561
- Q4U3C5 (SF3 helicase domain-containing protein): enables, IPI with UniProtKB:Q9BMQ7 PMID:23216561

Organism: Bombyx mori densovirus 3 isolate VD1/VD2
